GO term: purine nucleoside catabolic process
Species: Arabidopsis thaliana
Database: Gene Ontology annotations
Description: The chemical reactions and pathways resulting in the breakdown of purine nucleoside, one of a family of organic molecules consisting of a purine base covalently bonded to a sugar ribose (a ribonucleoside) or deoxyribose (a deoxyribonucleoside).
Identifier: GO:0006152
Synonyms: purine nucleoside breakdown; purine nucleoside catabolism; purine nucleoside degradation
Parent terms: is a nucleoside catabolic process; is a purine nucleoside metabolic process; is a purine-containing compound catabolic process
Child terms with annotated genes: purine ribonucleoside catabolic process (4)
Aspect: biological process
Evidence codes: IBA biological aspect of ancestor; IDA direct assay; IEA electronic annotation; IMP mutant phenotype

Genes annotated directly (5):
- AT2G32150 (Haloacid dehalogenase-like hydrolase (HAD) superfamily protein): acts upstream of or within, IDA PMID:34824243
- AT3G05300 (Cytidine/deoxycytidylate deaminase family protein): involved in, IBA
- AT5G28050 (Cytidine/deoxycytidylate deaminase family protein): acts upstream of or within, IMP PMID:24130159 | involved in, IDA PMID:24130159; IBA
- URH1 (uridine-ribohydrolase 1): acts upstream of or within, IMP PMID:21235647 | involved in, IBA; IEA
- URH2 (uridine-ribohydrolase 2): involved in, IEA

Further genes annotated to more specific terms (3):
AT4G04880, NSH3, NSH4
